# SB-633825

Organism: Homo sapiens
Source: Probes & Drugs

Targets (4):
- COQ8A (coenzyme Q8A): inhibitor; biochemical pActivity 6.1
- STK10 (serine/threonine kinase 10): inhibitor
- TEK (TEK receptor tyrosine kinase): biochemical pActivity 6.94
- ACVR1B (activin A receptor type 1B): inhibitor; biochemical pActivity 6.16
